# exploration behavior

Organism: Homo sapiens
Source: miEAA, miRPathDB GO Biological process mature

microRNAs (2):
- hsa-miR-199a-3p
- hsa-miR-199a-5p
